Gene list: hsa-miR-3944-3p
Species: Homo sapiens
Database: Harmonizome dataset TargetScan Predicted Nonconserved microRNA Targets
Link: http://www.targetscan.org/cgi-bin/targetscan/vert_70/targetscan.cgi?mirg=hsa-miR-3944-3p
Set type: microRNA
Association: target gene-microRNA associations predicted using nonconserved miRNA seed sequences
Measurement: association by computational motif search

Genes (65):
VWA3B, SELENOI, ICAM2, AMIGO3, UGT3A1, IRS2, GABRA2, DISP2, ATP9B, IER5, CHRNG, ELOVL7, RP1L1, YWHAH-AS1, CDK5, OLFML3, HLA-DOB, SHC1, POMT2, AXIN2, TEN1, EP400, ADISSP, LCN2, RABL6,
CITED4, ARHGEF7, TRIM62, BATF2, PARVG, CARD6, LEPR, SLC34A1, CPTP, AAR2, ZNF704, TNFRSF11A, GATA4, RAB11B, VGF, ABR, GPR153, IGSF1, MUC20, SLC12A6, SIGLEC12, NET1, CTXN1, KRT80, DNAJC24,
SCN4B, IL31RA, BCAS1, ZNF781, CEP57, CSNK1E, A1CF, TRIM52, C3orf62, ST3GAL1, IL1RAP, FBLN1, PRELID1, CHDH, MYO5A
